# plasma membrane organization (GO:0007009)

Organism: Caenorhabditis elegans
Source: WormEnrichr library GO Biological Process 2018
Set type: genes annotated to a Gene Ontology biological process

Genes (12):
arv-1, fcho-1, fer-1, scrm-1, scrm-2, scrm-3, scrm-4, scrm-5, scrm-6, scrm-7, scrm-8, sdpn-1
